# CD8+ T cell, Myometrium, Cervical cancer

Organism: Homo sapiens
Source: CellMarker 2.0
Tissue: Myometrium
Condition: Cervical cancer

Marker genes (1):
- CD274 (CD274 molecule): reported as PD-L1; experiment (PMID 33087896)

Cell Ontology: CL:0000625
Papers: Baseline immunity and impact of chemotherapy on immune microenvironment in cervical cancer. British journal of cancer 2020 (PMID 33087896)
